Organism: Mus musculus
Source: Gene Ontology annotations
Aspect: biological process
Evidence codes: IBA biological aspect of ancestor; IDA direct assay; IEA electronic annotation; IGI genetic interaction; IMP mutant phenotype; ISO sequence orthology; ISS sequence or structural similarity

Genes annotated directly (65):
- Adgrv1 (adhesion G protein-coupled receptor V1): acts upstream of or within, IMP (results in development of organ of Corti) PMID:16775142
- Anp32b (acidic nuclear phosphoprotein 32 family member B): acts upstream of or within, IMP (results in development of vitreous humour) PMID:21636789
- Atoh1 (atonal bHLH transcription factor 1): acts upstream of or within, IMP PMID:21146598
- Atp2b2 (ATPase, Ca++ transporting, plasma membrane 2): acts upstream of or within, IMP (results in development of organ of Corti) PMID:11875276
- Bdnf (brain derived neurotrophic factor): acts upstream of or within, IMP PMID:7605630
- Bmp2 (bone morphogenetic protein 2): acts upstream of or within, IDA PMID:21795542
- Bmper (BMP-binding endothelial regulator): acts upstream of or within, IDA PMID:21795542
- C1qb (complement component 1, q subcomponent, beta polypeptide): acts upstream of or within, IDA PMID:21795542
- C1qtnf5 (C1q and tumor necrosis factor related protein 5): acts upstream of or within, IDA PMID:21795542
- Ccm2 (cerebral cavernous malformation 2): acts upstream of or within, IDA PMID:21795542
- Cdh23 (cadherin related 23 (otocadherin)): acts upstream of or within, IMP PMID:13336002; IMP (results in development of organ of Corti) PMID:14759567; IMP (results in development of organ of Corti) PMID:8790740; IMP (results in development of stria vascularis) PMID:8790740
- Cdkn1b (cyclin dependent kinase inhibitor 1B): acts upstream of or within, IMP PMID:10079221
- Cebpa (CCAAT/enhancer binding protein alpha): acts upstream of or within, IDA PMID:21795542
- Cebpd (CCAAT/enhancer binding protein delta): acts upstream of or within, IDA PMID:21795542
- Col2a1 (collagen, type II, alpha 1): acts upstream of or within, IMP (results in development of otic cartilage) PMID:10100048
- Cxcl14 (C-X-C motif chemokine ligand 14): acts upstream of or within, IDA PMID:21795542
- Cys1 (cystin 1): acts upstream of or within, IMP (results in development of inner ear) PMID:1952600
- Cytl1 (cytokine-like 1): acts upstream of or within, IDA PMID:21795542
- Dll1 (delta like canonical Notch ligand 1): acts upstream of or within, IMP (results in development of saccule epithelium) PMID:16495313; IMP (results in development of utricle epithelium) PMID:16495313; IMP (results in development of organ of Corti) PMID:16495313
- Duox2 (dual oxidase 2): acts upstream of or within, IMP (results in development of inner ear) PMID:17440044
- Esrrb (estrogen related receptor, beta): involved in, IMP PMID:17765677
- Eya4 (EYA transcriptional coactivator and phosphatase 4): involved in, IBA
- Fgfr3 (fibroblast growth factor receptor 3): acts upstream of or within, IMP (results in development of organ of Corti) PMID:17117437
- Frem2 (Fras1 related extracellular matrix protein 2): acts upstream of or within, IDA PMID:21795542
- Gjb2 (gap junction protein, beta 2): involved in, IBA
- Gli3 (GLI-Kruppel family member GLI3): acts upstream of or within, IGI with Shh PMID:17395647
- Grxcr1 (glutaredoxin, cysteine rich 1): acts upstream of or within, IMP PMID:13336002
- H2-DMa (histocompatibility 2, class II, locus DMa): acts upstream of or within, IDA PMID:21795542
- H2-K1 (histocompatibility 2, K1, K region): acts upstream of or within, IDA PMID:21795542
- H2-T23 (histocompatibility 2, T region locus 23): acts upstream of or within, IDA PMID:21795542
- Hoxa1 (homeobox A1): involved in, ISO
- Hoxa13 (homeobox A13): acts upstream of or within, IMP (results in development of inner ear) PMID:18483557
- Hpca (hippocalcin): acts upstream of or within, IDA PMID:21795542
- Ifi204 (interferon activated gene 204): acts upstream of or within, IDA PMID:21795542
- Igf1 (insulin-like growth factor 1): acts upstream of or within, IDA PMID:21795542
- Igfbp7 (insulin-like growth factor binding protein 7): acts upstream of or within, IDA PMID:21795542
- Jag1 (jagged 1): involved in, IMP PMID:19389353
- Kcnq1 (potassium voltage-gated channel, subfamily Q, member 1): acts upstream of or within, IMP PMID:15385447 | involved in, IMP PMID:11120752; IMP (part of sensory perception of sound) PMID:15498462
- Lgr5 (leucine rich repeat containing G protein coupled receptor 5): acts upstream of or within, IDA PMID:21795542
- Lin7a (lin-7 homolog A, crumbs cell polarity complex component): acts upstream of or within, IDA PMID:21795542
- Lrp10 (low-density lipoprotein receptor-related protein 10): acts upstream of or within, IDA PMID:21795542
- Maf (MAF bZIP transcription factor): acts upstream of or within, IDA PMID:21795542
- Mapkapk2 (MAP kinase-activated protein kinase 2): acts upstream of or within, IDA PMID:21795542
- Mpv17: involved in, IMP PMID:16041630
- Msx1 (msh homeobox 1): involved in, IMP PMID:7914451
- Myo3a (myosin IIIA): acts upstream of or within, IMP PMID:21165622
- Myo6 (myosin VI): acts upstream of or within, IMP PMID:10525338; IMP PMID:5980120; IMP PMID:7493015
- Myo7a (myosin VIIA): acts upstream of or within, IMP PMID:13336002; IMP PMID:14198707; IMP PMID:6627025; IMP PMID:9435277
- Neurod1 (neurogenic differentiation 1): involved in, IMP PMID:11152640
- Neurog1 (neurogenin 1): involved in, IEA; ISO
- Pcdh15 (protocadherin 15): acts upstream of or within, IMP (results in development of organ of Corti) PMID:10978835; IMP (results in development of organ of Corti) PMID:15811708 | involved in, IEA
- Phox2b (paired-like homeobox 2b): acts upstream of or within, IMP PMID:12885554
- Pi4kb (phosphatidylinositol 4-kinase beta): involved in, ISS; IBA; IEA; ISO
- Plppr4 (phospholipid phosphatase related 4): acts upstream of or within, IDA PMID:21795542
- Pou3f4 (POU domain, class 3, transcription factor 4): acts upstream of or within, IMP PMID:10587581; IMP (results in development of semicircular canal) PMID:15655183
- Pou4f3 (POU domain, class 4, transcription factor 3): acts upstream of or within, IMP PMID:9256502; IMP PMID:9735355
- Prox1 (prospero homeobox 1): acts upstream of or within, IMP PMID:20186345
- Ptpn11 (protein tyrosine phosphatase, non-receptor type 11): involved in, IEA; ISO
- Ror1 (receptor tyrosine kinase-like orphan receptor 1): involved in, IMP PMID:27162350; IEA
- Shh (sonic hedgehog signaling molecule): acts upstream of or within, IGI with Gli3 PMID:17395647; IMP PMID:17395647
- Six1 (sine oculis-related homeobox 1): involved in, IMP PMID:19389353
- Sox2 (SRY (sex determining region Y)-box 2): involved in, IBA; IEA
- Stox1 (storkhead box 1): involved in, IDA (occurs in inner ear epithelium; occurs in auditory epithelial cell) PMID:25677106
- Tgfb2 (transforming growth factor, beta 2): involved in, IMP PMID:9217007
- Tifab (TRAF-interacting protein with forkhead-associated domain, family member B): involved in, IEA; ISO

Genes annotated directly: involved in, IEA (4):
Slc25a27 Tgfb1 Ror2 Lhx3

Further genes annotated to more specific terms (176):
Rac1, Rubie, Minar2, Dlx6, Spry2, Myo3b, Insig1, Kcnma1, Atg4b, Gabra5, Cep290, Hmx3, Myo15a, Fgfr1, Sod1, Insig2, Col11a1, Pax8, Otx2, Nectin1, Dvl2, Sparc, Get1, Ptprq, Gata2,
Tcap, Clrn2, Whrn, Dicer1, Mir96, Psap, Ntrk3, Ttc8, Ptk7, Ephb2, Ankrd24, Hey1, Ift88, Wnt5a, Slc26a5, Cdh1, Abr, Atp6v1b1, Nox3, Wdpcp, Gfi1, Rbpj, Clrn1, Gsdme, Cthrc1,
Sobp, Foxi1, Pax2, Prrx2, Mks1, Epha4, Lrig1, Otol1, Strc, Tmie, Dlx5, Zic1, Rest, Tomt, Ift20, Kif3a, Elmod3, Gata3, Itga8, Triobp, Alg10, Adam10, Frzb, Tprn, Diaph3,
Ap3d1, Ush1g, Scrib, Trip11, Oc90, Hes1, Ntn1, Fzd6, Otx1, Ccna2, Tbx2, Fgf8, Chrna10, Grhl3, Mafb, Cux1, Naglu, Fgf20, Calb1, Tecta, Rpgrip1l, Slc4a7, Nherf1, Atp8a2, Notch1,
Nectin3, Alms1, Hesx1, Tfap2a, Ush1c, Fgf9, Zeb1, Fgf3, Bmp4, Cecr2, Slc17a8, Gabrb3, Vangl2, Atg5, Pafah1b1, Six4, Prrx1, Dvl1, Kcnq4, Fat4, Pdzd7, Sec24b, Fgfr2, Lrig3, Ift27,
Bcr, Slc44a4, Wnt1, Sox9, Kcnk3, Foxg1, Bloc1s5, Gabrb2, Slitrk6, Chrna9, Atp8b1, Tshr, Mcoln3, Hpn, Dchs1, Tsku, Tbx3, Ripor2, Dvl3, Tbx1, Celsr1, Otog, Fgf10, Nr4a3, Eya1,
Gli2, Tmc1, Pjvk, Aldh1a3, Tbx18, Hmx2, Gbx2, Clic5, Slc30a4, Sdc4, Fzd3, Otogl, Hey2, Grxcr2, Ttc39c, Chd7, Lhfpl5, Jag2, Fzd2, Wnt3a, Pls1, Bloc1s6, Ush2a, Otop1, Hes5,
Mcm2

GO term: inner ear development
The process whose specific outcome is the progression of the inner ear over time, from its formation to the mature structure.
Identifier: GO:0048839
Parent terms: is a animal gross anatomical part developmental process; part of ear development
Child terms with annotated genes: inner ear morphogenesis (129); otolith development (15); inner ear receptor cell differentiation (89); semicircular canal development (13); otic vesicle development (15); cochlea development (63)
